# ICD10:G8

Organism: Homo sapiens
Source: DISEASES (Jensen lab), knowledge channel; confidence from 1 to 5

Genes annotated directly (2):
- ATP1A2 (ATPase Na+/K+ transporting subunit alpha 2): confidence 5, MedlinePlus
- ATP1A3 (ATPase Na+/K+ transporting subunit alpha 3): confidence 5, MedlinePlus

Genes annotated directly: confidence 4, UniProtKB-KW (60):
ARL6IP1, VPS37A, AP4B1, NT5C2, CAPN1, ABHD16A, B4GALNT1, KIDINS220, AP4S1, KLC2, SPG21, IBA57, NIPA1, ATP5MC3, FICD, HPDL, GBA2, MTRFR, SPTSSA, TMEM63C, KIF1A, UBAP1, AMFR, SELENOI, SPAST,
AP5Z1, PI4KA, PCYT2, MAG, MARS1, UCHL1, AMPD2, RNF170, ENTPD1, TFG, ERLIN1, CYP2U1, C19orf12, HACE1, ZFYVE27, PNPLA6, SLC33A1, KPNA3, ATP13A2, GJC2, AP4M1, HSPD1, RTN2, KIF5A, REEP2,
SPTAN1, AP4E1, ALDH18A1, FARS2, ERLIN2, DSTYK, NFU1, DDHD1, DDHD2, CPT1C

Genes annotated directly: confidence 5, MedlinePlus | confidence 4, UniProtKB-KW (13):
L1CAM, CYP7B1, PLP1, SPG11, SPG7, ATL1, WASHC5, FA2H, REEP1, ZFYVE26, TECPR2, SPART, BSCL2
